# hsa-miR-10a-3p

Organism: Homo sapiens
Source: DIANA-TarBase v9

Targets supported by CLASH (1):
CLIC4

Targets supported by HITS-CLIP (160):
AASDHPPT, AGO2, AKT1, ANKLE2, APPL1, ARFIP1, ARHGAP19, ARHGAP19-SLIT1, ARHGEF12, ASPM, ATAD2B, ATP5MC3, AXL, BCL9, C5orf15, C5orf22, CALU, CCN2, CCNA2, CCNT1, CDC42BPB, CDC42SE2, CHD4, CHERP, CHMP4B,
CITED2, CLPTM1L, CMTR1, COL4A2, COPB1, CPSF7, CRAMP1, CREB1, CREG1, CRIM1, CSDE1, DAD1, DCUN1D4, DENND4A, DIAPH1, DIAPH3, DIP2A, DLD, DNTTIP1, EEA1, EFNB2, EID3, EIF4G2, EIF5B, ENSG00000256566,
ENSG00000264187, ENSG00000285238, ESPL1, EVI2B, FLCN, FRK, FUT8, G3BP1, GRK2, GTF2A1, HEG1, HSPA4, HUS1, HUWE1, ILF3, INSIG1, IPO7, IPO9, IQGAP1, KCTD3, KCTD9, KLF2, KLHL2, LACTB, LLGL1,
LSM3, MACROH2A1, MAFG, MAP1B, MCCC1, MECOM, MED13, MYOF, NAP1L1, NAT10, NEDD4L, NT5E, NUMA1, PCNA, PCNP, PDIA4, PDS5A, PEG10, PLS3, POGZ, POLR2K, POLR3F, PPIL1, PPP4R3A, PRC1,
PRDM5, PRPF8, PRRC2B, PSME4, PTEN, PTPN21, PXDN, RAB12, RAB1A, RBBP7, RBM12, RC3H1, RCHY1, ROCK1, SATB2, SEC63, SESN2, SETX, SH3GLB1, SHOC2, SLAIN2, SLC25A37, SLC35F5, SLF2, SMARCA4,
SMARCB1, SMC1A, SMC4, SMG7, SMS, SNRPB, SP3, SPRED1, SRSF3, STARD4, STXBP5, SYT17, TGFBR2, TIMP3, TRIM28, TTC17, TUT4, TXNL1, UACA, UBR4, UGP2, USP19, USP37, USP42, USP48,
VIRMA, VPS26A, WEE1, WNK1, ZCCHC24, ZFHX3, ZFR, ZFYVE9, ZNF451, ZNRF2

Targets supported by HITS-CLIP, PAR-CLIP (6):
- NONO (non-POU domain containing octamer binding)
- U2AF2 (U2 small nuclear RNA auxiliary factor 2)
- SLC38A2 (solute carrier family 38 member 2)
- SETD5 (SET domain containing 5)
- MYH9 (myosin heavy chain 9)
- ELAVL1 (ELAV like RNA binding protein 1)

Targets supported by PAR-CLIP (90):
ICE1, PPA1, LSS, BACH2, TOB1, PRRC2C, PCBP1, ZNF367, SPCS1, HOXB4, FAM111A, COX6C, DDR2, LOC128125822, SUPT6H, HNRNPA0, DDX17, CIP2A, STAT6, HBS1L, RHOT1, DKC1, NDUFS2, SFPQ, SEMA5A,
ZBTB25, SF3B2, RREB1, DCAF7, CEP250, LCOR, RCE1, YME1L1, SUCO, QKI, RAB7A, CORO1C, TMEM234, ZNF567, RPL10, PELP1, PSD3, MKNK2, TSC22D3, MAD2L1, GPHN, FHL2, ATG4B, PABPC3, LRRC1,
CALR, PHF12, ZBTB4, TAF5, ANP32B, KPNB1, ADCY3, PIM3, LRP10, VXN, ORAI3, HELZ, PCDHA11, ZC3H12A, TM9SF4, PAFAH1B2, RBM33, DDX54, ADAR, KCTD5, PAIP1, MET, SUGP2, MSH6, ABHD5,
CCND2, CDCP1, EI24, DBN1, RACGAP1, SEPTIN9, ATP2A2, TET3, PALM2AKAP2, PKN2, RCN2, ANP32A, SMARCD1, CAV1, SNAPC1

Targets supported by qCLASH (1):
- MT-CO3 (mitochondrially encoded cytochrome c oxidase III)
